Organism: Homo sapiens
Source: Enrichr library lncHUB lncRNA Co-Expression
Set type: genes whose expression correlates most with the named gene across public RNA-seq samples
Resource: https://amp.pharm.mssm.edu/lnchub/

Genes (100):
ACSBG2 ACTL7A ACTL7B ACTL9 ACTRT2 ADAM30 AKAP4 ANKRD7 BOD1L2 BPIFA3 C10orf120 C10orf53 C10orf62 C16orf78 C16orf82 C20orf173 CALCR CAPZA3 CATSPER4 CCDC42 CCDC70 CCT8L2 CETN1 CIMIP4 CMTM2
CYLC2 DNAH7 DNAJB8 FAM24A FAM47B FSCB GARIN3 GK2 H1-7 HMGB4 IQCF2 IQCF3 IRGC KIF2B LDHAL6B LELP1 MGAT4D ODF1 OR10G3 OR10K2 OR10W1 OR12D3 OR1A2 OR2G6 OR2T11
OR2T2 OR2T3 OR2T34 OR2T35 OR4C5 OR4D11 OR4D9 OR51V1 OR52B2 OR6Q1 OR7A17 OR8K1 P3R3URF PDHA2 PGK2 PHF7 POM121L12 PPP3R2 PRAMEF18 PREX2 PRM1 PRM2 PRM3 PRR30 PRSS37
PRSS55 SCP2D1 SEPTIN12 SPATA3 SPATA31F1 SPEM1 SPEM2 SPPL2C SSMEM1 SUN5 TEX38 TEX44 TEX50 TEX51 TKTL2 TMCO5A TNP2 TPD52L3 TSACC TSSK1B UBQLN3 ZCCHC13 ZNF611 ZNRF4 ZPBP

Gene set: SORCS3-AS1
